ZNF428 (zinc finger protein 428)
Homo sapiens, ChEA3 tissue library, heart

Content: genes co-expressed with the factor in samples of this tissue

Co-expressed genes (300):
POLR2E, TRMT112, SRP14, RPLP1, RPS28, SYCE1L, NUDT17, TBCA, RPS14, PRICKLE4, SLC19A1, RAD9A, RPL36A, CASKIN1, RPL34, COMMD6, P2RY11, C1orf56, BLOC1S4, CTD-2192J16.22, TXNDC17, SELENOH, AP4M1, EGFL8, RPL35A,
PTRHD1, BRF2, RNASEK-C17orf49, RPS19, CXCL14, RPS27A, DEGS2, RSPH9, RSPO2, RPL38, TSEN34, MED15P9, RPS23, NSUN5P2, SNRPB2, CNTD1, FOXP3, ATP6V1C2, NACA4P, SNRPF, PLD4, POU5F1B, MTATP8P1, SH2D7, MMACHC,
AC009245.3, EIF5AL1, RP11-468E2.2, RP11-290O12.1, FSCN3, CMTM7, SNRPG, RPL23AP57, GS1-393G12.13, TMA7, RPL37, CAPN12, DDTL, ABT1, TFAP2A, RPL41, GTF2IRD1P1, RPL37A, CLUL1, RP4-583P15.15, FOXQ1, PET100, CCDC74BP1, PABPC3, NKAIN4,
PFDN4, AP000568.2, RP11-312J18.5, TTC22, RP11-758I14.3, B3GNT4, RPL17-C18orf32, HOXA13, CIMIP2A, AMZ2P1, S100Z, CLDN10, HPCA, PITX1, RPL31, CATSPERH, CCDC152, SEM1, EPSTI1, NEUROD1, SPAG8, ANAPC11, P2RX5-TAX1BP3, NOG, GATC,
RP11-341N2.5, FGF23, UBA52, RPS2P7, GPR37L1, MIF4GD, DOC2A, TOMM22, LDLRAD2, EME1, RBIS, PROSER2, RP11-356M20.2, RPS26, EGFL6, CENPW, SLC30A8, SNX22, ZBED2, RPL10AP6, B3GAT2, RPA3, RPL31P11, HPGD, GS1-309P15.4,
NSUN5, GCC1, RPS2P55, CLEC1B, CLDN22, AGBL5, DLX5, GRIN3B, RPL36, BEX5, APOC1P1, RPL23AP61, GPR62, ATP12A, PIN4, NSA2, HINT1, RP11-350G24.2, XCL1, CENATAC, HMGN1P38, XAGE2, DAQB-143M3.10, RP11-529J17.3, MVK,
PCDHA12, KMO, KCNMB4, RPS21, CAMLG, RP5-928E24.4, PDGFA, TOMM7, GGACT, RPL21P134, LRRC75A, CST4, RPL12P13, CABP7, RPL23AP31, KLLN, RPS3, PDZD7, CRH, MRPL52, TPSG1, CALY, TIMM29, NAP1L1P3, RP11-435I10.4,
IER3IP1, PSMC1P10, NPC2, SUPT3H, DPP10, POMP, UNC93A, RP11-561B11.2, RNF7, GPR87, FIMP1, RPL23AP38, EIF2S2P3, RP1-292B18.1, NECTIN4, SST, TMEM79, LENG9, ARL3, NEUROD2, ERN2, HNRNPA0, C1D, MEA1, DEFA6,
GLCCI1, RP11-112J1.1, GPR83, XXBAC-BCX105D18.9, PSENEN, FAM133DP, BRICD5, TVP23A, DRC12, FRG1, SNRNP27, HMGB1P5, METTL5, CCN6, SUMO2, RP11-179A10.2, S100A14, TMEM200B, PPT2-EGFL8, CSNK2B, TMEM92, TMEM223, PRAC1, VPS72, GJB1,
TMEM134, RNF39, ENY2, DMRT1, BOLA2, C5orf63, TXNL4A, RP1-296G17.3, RPL36AL, CYB5A, RPL27A, LSM8, CDKN1C, RTRAF, PHYKPL, MAGEH1, NR1I3, RP11-367E12.4, DPM3, RPS29, CCNI2, LYRM4, SVBP, ARID3A, CHMP5,
NDUFC2, CALML4, IL18BP, CTSE, MRPS21, RPSAP48, AL928654.7, CETN3, CNIH4, CTB-96E2.2, GSTA2, RP11-38O23.4, OXGR1, PCDHA5, TMEM229A, DENND1A, NR2C2AP, STK16, SPATS2L, POLR2F, SPCS2, DLX6, PKIB, RBX1, SNU13,
PPT2, RP11-804M7.1, GID8, DLX3, UQCC6, SYCP3, MRPL14, CWC27, YIPF2, COX7A2L, CNP, TOMM20L, ISCA2, ERP29, SERP1, RP11-49K24.6, TMA16, BRD7P2, ARSG, TCEAL9, SOWAHA, SERF1A, TIMM13, XKR6, STK24
